Compound: ML199 Analog
Species: Homo sapiens
Database: Probes & Drugs

Targets (4):
- RORC (RAR related orphan receptor C): biochemical pActivity 5.5
- MAPT (microtubule associated protein tau): biochemical pActivity 5.0
- TDP1 (tyrosyl-DNA phosphodiesterase 1): biochemical pActivity 4.45
- POLB (DNA polymerase beta): biochemical pActivity 4.05
